Kinase: STK11 (serine/threonine kinase 11)
Organism: Homo sapiens
Source: KEA3, PTMsigDB library
Content: substrates from PTMsigDB

Substrates (20):
BRSK1 BRSK2 MARK1 MARK2 MARK3 MARK4 MELK NUAK1 NUAK2 PAK1 PRKAA1 PTEN SIK1 SIK2 SIK3 SMAD4 SNRK STK11 STRADA TP53
